multivesicular body sorting pathway
Bos taurus, Gene Ontology annotations

A vesicle-mediated transport process in which transmembrane proteins are ubiquitylated to facilitate their entry into luminal vesicles of multivesicular bodies (MVBs); upon subsequent fusion of MVBs with lysosomes or vacuoles, the cargo proteins are degraded.

Identifier: GO:0071985
Parent terms: is a vesicle-mediated transport
Child terms with annotated genes: endosome transport via multivesicular body sorting pathway (20)
Aspect: biological process
Evidence codes: IEA electronic annotation

Genes annotated directly: involved in, IEA (9):
SNF8, CHMP4C, CHMP3, CHMP6, CHMP1B, CHMP5, VPS25, VTA1, CHMP4A

Further genes annotated to more specific terms (13):
- CHMP2B (charged multivesicular body protein 2B)
- LAPTM4B (lysosomal protein transmembrane 4 beta)
- LYST (lysosomal trafficking regulator)
- MVB12A (multivesicular body subunit 12A)
- PTPN23 (protein tyrosine phosphatase non-receptor type 23)
- RILP (Rab interacting lysosomal protein)
- RUFY4 (RUN and FYVE domain containing 4)
- UBXN6 (UBX domain protein 6)
- VCP (valosin containing protein)
- VPS28 (VPS28 subunit of ESCRT-I)
- VPS36 (vacuolar protein sorting 36 homolog)
- VPS4A (vacuolar protein sorting 4 homolog A)
- VPS4B (vacuolar protein sorting 4 homolog B)
